Organism: Homo sapiens
Source: miEAA, NPInter mature

microRNAs (46):
hsa-miR-138-1-3p, hsa-miR-138-2-3p, hsa-miR-139-3p, hsa-miR-15a-3p, hsa-miR-15b-3p, hsa-miR-16-1-3p, hsa-miR-181a-3p, hsa-miR-181b-5p, hsa-miR-181c-3p, hsa-miR-181d-5p, hsa-miR-195-3p, hsa-miR-200b-3p, hsa-miR-200c-3p, hsa-miR-202-3p, hsa-miR-2054, hsa-miR-2116-3p, hsa-miR-219a-1-3p, hsa-miR-26b-3p, hsa-miR-302a-3p, hsa-miR-3142, hsa-miR-3149, hsa-miR-3163, hsa-miR-3202, hsa-miR-320a-3p, hsa-miR-320b,
hsa-miR-320c, hsa-miR-320d, hsa-miR-320e, hsa-miR-421, hsa-miR-424-3p, hsa-miR-4262, hsa-miR-4282, hsa-miR-429, hsa-miR-4429, hsa-miR-4782-3p, hsa-miR-497-3p, hsa-miR-502-3p, hsa-miR-508-3p, hsa-miR-516a-3p, hsa-miR-516b-3p, hsa-miR-544a, hsa-miR-568, hsa-miR-606, hsa-miR-6766-3p, hsa-miR-6838-5p, hsa-miR-767-3p

microRNA set: CLASP1
